16707422-tableS3c
Homo sapiens, Enrichr library GeneSigDB

Study: PMID:16707422
Set type: gene signatures transcribed from tables of published papers
Resource: https://pubmed.ncbi.nlm.nih.gov/22110038/

Genes (10):
- NOL8 (nucleolar protein 8)
- C19orf48P (chromosome 19 open reading frame 48, pseudogene)
- KIF22 (kinesin family member 22)
- KNSTRN (kinetochore localized astrin (SPAG5) binding protein)
- DHFR (dihydrofolate reductase)
- AP000697.1
- AMACR (alpha-methylacyl-CoA racemase)
- ISG15 (ISG15 ubiquitin like modifier)
- USP47 (ubiquitin specific peptidase 47)
- POLR1F (RNA polymerase I subunit F)
